vacuolar transmembrane transport
Rattus norvegicus, Gene Ontology annotations

The process in which a solute is transported from one side of the vacuolar membrane to the other.

Identifier: GO:0034486
Synonyms: vacuolar membrane transport
Parent terms: is a transmembrane transport
Child terms with annotated genes: amino acid transmembrane export from vacuole (3); heme export from vacuole to cytoplasm (1); zinc ion import into lysosome (4); purine nucleotide import into lysosome (1); transmembrane transport from lysosomal lumen to cytosol (2)
Aspect: biological process
Evidence codes: IBA biological aspect of ancestor; IEA electronic annotation; ISO sequence orthology

Genes annotated directly (2):
- Slc46a3 (solute carrier family 46, member 3): involved in, IBA; IEA; ISO
- Ctns (cystinosin, lysosomal cystine transporter): involved in, ISO

Further genes annotated to more specific terms (11):
Ap3d1, Mfsd1, Slc15a4, Slc17a9, Slc30a2, Slc30a3, Slc30a4, Slc45a1, Slc48a1, Slc66a1, Tmem44
